# nodal signaling pathway

Organism: Xenopus laevis
Source: Gene Ontology annotations
Aspect: biological process
Evidence codes: IMP mutant phenotype

The series of molecular signals initiated by nodal protein binding to an activin receptor on the surface of a target cell, and ending with the regulation of a downstream cellular process, e.g. transcription.

Genes annotated directly (1):
- nodal1.L (nodal homolog 1 L homeolog): acts upstream of or within, IMP (part of paraxial mesoderm development; part of determination of left/right symmetry) PMID:17239842; IMP (part of determination of left/right asymmetry in lateral mesoderm) PMID:20381352

Identifier: GO:0038092
Synonyms: nodal signaling; nodal signalling pathway
Parent terms: is a activin receptor signaling pathway
